Gene set: CADASIL
Species: Homo sapiens
Database: Enrichr library Rare Diseases AutoRIF ARCHS4 Predictions
Set type: genes associated with a disease
Resource: https://amp.pharm.mssm.edu/geneshot/

Genes (200):
MGAT1, EHD1, OGDH, ACP2, FCGRT, ABCD1, SBF1, PXDC1, CTSZ, CTDSP1, TRIM25, ZNF865, WDR1, LRP1, VASP, PACSIN2, PHC2, SCAF1, APLP2, TCIRG1, RRAS, CD93, IL13RA1, MYH9, CDC42BPB,
ACTN1, PNPLA6, TNIP1, GAA, ZNF710, MAP4, MAFK, SNX33, TLR2, PPP1R12C, ENG, UBTD1, CD14, LAMB2, PLXNB2, SH3BP5L, SDF4, AP5B1, ERF, INPPL1, SBNO2, PLEKHM2, RAPGEF1, STAB1, FOSL2,
RAB5C, SPHK1, DNM2, NOTCH2, SIRPA, TLN1, MOGS, RNH1, MAPKAPK2, CLPTM1, CHMP4B, SLC16A3, SUPT6H, ABR, WDTC1, NACC2, ACADVL, UPF1, LMNA, LAMP1, TAOK2, GNB2, ISY1-RAB43, ANXA11, TNS3,
ARHGAP31, STK40, ACSL1, KIF1C, DNASE1L1, CD68, CHST15, TGOLN2, ANAPC2, TPCN1, CENPB, MAP3K3, NFE2L1, TRIP10, MMP14, ZCCHC24, RAB35, NIBAN2, EMILIN2, ECE1, MVP, TFE3, PILRA, ANO6, PHRF1,
C1QC, SLCO2B1, MAN2B1, CEBPB, MAP7D1, PPP1R9B, SLC4A2, TMBIM1, PRKACA, TYMP, ATXN7L3, GNS, MOB3C, FLII, TMEM259, ZDHHC5, PLAUR, PPARD, SKI, ELL, GSN, ARAP1, H6PD, TNS2, ZYX,
COL4A2, ARHGEF11, TOM1, ZSWIM8, TSPAN4, AKT1, INF2, ARHGEF17, CTSB, PIP5K1C, NID1, FURIN, OGFR, CYFIP1, LASP1, SPSB1, TIMP2, ARHGEF2, CHPF2, USF2, CREG1, METRNL, GRINA, PLXND1, TMEM127,
SLC12A4, ARHGEF10L, PFKFB3, EHBP1L1, LRP10, NDST1, SQSTM1, FAM20C, MYO9B, TBC1D2B, PSAP, MFN2, CAPNS1, GAK, DAPK3, NAGLU, WDR81, SEC61A1, SLC15A3, CLCN7, DENND5A, SLC38A10, NCOR2, FLNA, CD81,
PICALM, DYSF, TNFRSF1A, EPAS1, NINJ1, ZBTB47, OGFRL1, NUCB1, ARL8A, RASSF4, GNAI2, TGFBR2, GRN, TMEM63B, TRIM8, TBC1D9B, CIC, CTSD, IGF2R, TTYH3, BCL3, RXRA, PDGFB, MINK1, PLEKHO2
